Organism: Homo sapiens
Source: Probes & Drugs

Targets (4):
- MC5R (melanocortin 5 receptor): biochemical pActivity 6.91
- MC3R (melanocortin 3 receptor): biochemical pActivity 6.32; cellular pActivity 6.12
- MTNR1B (melatonin receptor 1B): biochemical pActivity 5.82; cellular pActivity 5.77
- MC4R (melanocortin 4 receptor): cellular pActivity 8.64

Compound: CHEMBL1209788
